regulation of gliogenesis
Canis lupus familiaris, Gene Ontology annotations

Any process that modulates the frequency, rate or extent of gliogenesis, the formation of mature glia.

Identifier: GO:0014013
Parent terms: is a regulation of neurogenesis
Regulates: regulates gliogenesis
Child terms with annotated genes: negative regulation of gliogenesis (10); positive regulation of gliogenesis (13)
Aspect: biological process
Evidence codes: IBA biological aspect of ancestor

Genes annotated directly (1):
- NF2 (NF2, moesin-ezrin-radixin like (MERLIN) tumor suppressor): involved in, IBA

Further genes annotated to more specific terms (22):
SOX10, TMEM98, NOG, HES5, IL1B, NOTCH1, F2, ATOH1, PRKCH, SOX8, TGFB1, IL6, NR1D1, PRKCI, ZNF365, TNFRSF1B, IL34, CNTFR, TNF, DAAM2, SOX11, QKI
